Organism: Candida parapsilosis CDC317
Source: Gene Ontology annotations
Aspect: molecular function
Evidence codes: IEA electronic annotation

Genes annotated directly (2):
- CPAR2_805190 (uncharacterized protein): enables, IEA
- NUC1: enables, IEA

Further genes annotated to more specific terms (9):
- CPAR2_101030 (uncharacterized protein)
- CPAR2_102200 (uncharacterized protein)
- CPAR2_201820 (mitochondrial 54S ribosomal protein mL57)
- CPAR2_504010 (uncharacterized protein)
- CPAR2_700970 (uncharacterized protein)
- CPAR2_805020 (uncharacterized protein)
- KEM1 (chromatin-binding exonuclease)
- MRPL3 (mitochondrial 54S ribosomal protein mL44)
- RBT7 (Rbt7p)

GO term: RNA endonuclease activity
Catalysis of the cleavage of ester linkages within ribonucleic acid by creating internal breaks.
Identifier: GO:0004521
Synonyms: endoribonuclease activity
Parent terms: is a endonuclease activity; is a RNA nuclease activity
Child terms with annotated genes: RNA endonuclease activity producing 5'-phosphomonoesters, hydrolytic mechanism (7); ribonuclease T2 activity (2)
